microRNA set: WDR61
Species: Homo sapiens
Database: miEAA, NPInter mature

microRNAs (81):
hsa-miR-495-3p, hsa-miR-205-5p, hsa-miR-4295, hsa-miR-1283, hsa-miR-206, hsa-miR-520d-3p, hsa-miR-187-3p, hsa-miR-1279, hsa-miR-93-3p, hsa-miR-141-3p, hsa-miR-9-5p, hsa-miR-452-3p, hsa-miR-627-5p, hsa-miR-221-3p, hsa-miR-146b-5p, hsa-miR-29b-2-5p, hsa-miR-664a-3p, hsa-miR-19b-1-5p, hsa-miR-5688, hsa-miR-7153-5p, hsa-miR-30c-1-3p, hsa-miR-370-3p, hsa-miR-524-3p, hsa-miR-511-5p, hsa-miR-20b-3p,
hsa-miR-30d-3p, hsa-miR-665, hsa-miR-382-5p, hsa-miR-208b-3p, hsa-miR-924, hsa-miR-485-3p, hsa-miR-429, hsa-miR-30b-3p, hsa-miR-208a-3p, hsa-miR-379-3p, hsa-miR-1264, hsa-miR-499a-3p, hsa-miR-146a-3p, hsa-miR-4676-3p, hsa-miR-222-3p, hsa-miR-613, hsa-miR-338-3p, hsa-miR-216a-3p, hsa-miR-6884-5p, hsa-miR-488-3p, hsa-miR-200a-5p, hsa-miR-1-3p, hsa-miR-365b-3p, hsa-miR-105-3p, hsa-miR-548e-3p,
hsa-miR-494-3p, hsa-miR-532-3p, hsa-miR-138-2-3p, hsa-miR-29a-5p, hsa-miR-454-3p, hsa-miR-302a-3p, hsa-miR-374a-3p, hsa-miR-106a-3p, hsa-miR-587, hsa-miR-543, hsa-miR-519d-3p, hsa-miR-548v, hsa-miR-3146, hsa-miR-129-2-3p, hsa-miR-374b-3p, hsa-miR-3529-5p, hsa-miR-6835-3p, hsa-miR-30a-3p, hsa-miR-9-3p, hsa-miR-106b-3p, hsa-miR-365a-3p, hsa-miR-155-3p, hsa-miR-892c-3p, hsa-miR-30e-3p, hsa-miR-3149,
hsa-miR-323b-3p, hsa-miR-4282, hsa-miR-375-3p, hsa-miR-1179, hsa-miR-615-3p, hsa-miR-526b-3p
